Organism: Homo sapiens
Source: Enrichr library Rummagene signatures
Set type: gene sets mined from supplementary tables of open-access papers
Resource: https://rummagene.com/

Labelled up (373):
ABCC6, ABHD11, ACAD10, ACADVL, ACSS2, ACTG2, ADAP2, ADGRA2, ADGRV1, ADM, ADORA3, AGPAT2, AGRN, AHRR, AKT1S1, ALDOC, ALOX15B, ANG, ANKRD11, ANO10, ANO7, ANPEP, AP1S1, AP3S2, APH1B,
ARHGAP19, ARL11, ARL6IP1, ARPC4, ASAP3, ASF1B, ASGR1, ASPHD1, ATG7, ATOSB, ATP6AP1, ATP6V0A1, ATP6V0B, ATP6V1A, ATP6V1B2, AVL9, B3GNT8, BAIAP2, BCL7C, BCORL1, BICDL2, BMF, BRCA1, BSCL2, BSG,
CABP1, CALM3, CALML4, CCDC159, CD151, CD300A, CDC42EP1, CDKN1A, CDR2L, CETN1, CHD2, CHRFAM7A, CHRNA4, CHRNA7, CKM, CLCN5, CLMN, CLN8, CLPTM1, CMTM4, CNNM4, COL9A1, CPTP, CYB5R1, CYB5R3,
CYBRD1, CYP1A1, DAG1, DAP, DDB2, DENND11, DISC1, DNAAF9, DNAL1, DNASE1L1, DNMBP, DOK1, DOT1L, DRD2, DTX2, DYNC1LI2, EFNB1, EGFL7, EHD2, EIF4G3, EMP2, ENG, ENKD1, EPHA8, EPHB3,
ESRRA, ETV3, EXTL3, F11R, FADS2, FAM149B1, FAM234B, FBLN1, FGF11, FRMD3, FRMD8, FRMD8P1, FRY, FSTL3, FTL, FUT7, FZD3, GABBR1, GALE, GALNS, GATA4, GBGT1, GLIPR2, GLIS2, GLTP,
GNA12, GNS, GORASP1, GPR143, GPRC5C, GPX1, GRB2, GSTM3, GTPBP2, HCK, HIC2, HIP1, HIPK2, HM13, HSPG2, IFNAR2, IGSF3, IL10RB, IL18BP, IL1RAP, IQSEC2, IRAK1, IRAK3, ITGAV, ITPRIPL2,
ITSN1, KANK2, KCNA7, KCNE3, KIF13B, KIF1B, KLF10, KLRG2, KREMEN1, LCORL, LENG1, LIF, LILRA1, LILRA2, LILRA3, LILRA4, LILRA6, LILRB1, LILRB2, LILRB5, LIN7A, LMAN2L, LMX1B, LPO, LRFN4,
LTBR, LYNX1, LYNX1-SLURP2, LYPD1, MAFG, MAGEC2, MAPK3, MBOAT7, MCFD2, MCOLN1, MEF2A, MEGF9, METRNL, MGAT1, MICALL2, MLEC, MMP14, MMP19, MNT, MOSPD3, MPO, MPZL1, MSRB2, MTF1, MTHFR,
MYO1E, MYO5A, NACC1, NBR1, NCKIPSD, NCOR2, NEU4, NFASC, NFIC, NFYA, NGEF, NPTX1, NR6A1, NRG2, NRSN2, NT5DC2, OAZ2, ODF2, OLFM1, OPRL1, OS9, OSCAR, PAQR5, PAX6, PCGF3,
PCNX2, PDE4DIP, PDIA3, PDLIM7, PELI3, PGF, PGPEP1, PHC2, PHETA1, PHLDA1, PHLDA3, PID1, PIK3R2, PIK3R6, PKD1, PLCB1, PLCB3, PLD2, PLEKHJ1, PLEKHO2, PLOD1, PLVAP, PLXNA3, PLXNB2, PNKD,
PNPLA2, POLI, POR, PPM1F, PPP1R13L, PSAP, PSCA, PSD3, PTGFRN, PTOV1, PTPRD, PTPRJ, QSOX1, QTMAN, RAB17, RAB28, RAB40C, RAB44, RAP1GAP2, RAP2B, RASGEF1C, RER1, RFX2, RGL3, RGS12,
RHBDD3, RIN1, RNASET2, RNF121, RNF215, RNF40, RPS6KA1, RPTOR, RSPH9, RTF2, RTL5, RYBP, SDC4, SEMA3B, SEMA3C, SEMA6B, SERPINB1, SERPINB6, SERTAD2, SESN2, SH3BP2, SH3RF1, SHKBP1, SIRPA, SIRT6,
SIRT7, SLC13A2, SLC15A3, SLC16A3, SLC22A13, SLC24A4, SLC25A11, SLC26A6, SLC27A1, SLC37A2, SLC38A10, SLC39A7, SLC43A3, SLC44A1, SLC4A1, SLC60A2, SLC66A3, SLC9A1, SLX9, SMC1A, SNX27, SNX30, SPACA6, SPINT1, SPNS1,
SRGAP2, SRRM3, STBD1, STK35, STX6, STYXL1, SYT2, TANC2, TESK2, TET2, TFE3, TFPI2, TGM2, TK1, TMEM106A, TMEM107, TMEM170B, TMEM266, TMUB2, TNFRSF11A, TNFRSF8, TNS4, TPD52L2, TRIOBP, TRIP6,
TSC2, TSPAN3, TTLL12, TTN, TTPAL, TTYH3, UBE2Z, UBTD1, UBXN11, UNC119B, UQCRC1, UTRN, VDR, VPS37C, WBP1L, WDFY3, WIPF2, WNT9A, ZBTB47, ZBTB7B, ZC3H10, ZNF653, ZNF697

Gene set: PMC4182888-12864 2014 6490 MOESM16 ESM.xlsx-up-mRNA-Unnamed 10
Study: PMC4182888
